# GO0045747 positive regulation of notch signaling pathway

Organism: Mus musculus
Source: miEAA, miRWalk GO mature

microRNAs (25):
mmu-miR-34a-5p, mmu-miR-181a-5p, mmu-let-7b-5p, mmu-miR-23b-3p, mmu-miR-149-5p, mmu-miR-221-3p, mmu-miR-494-3p, mmu-miR-7b-5p, mmu-miR-219a-5p, mmu-miR-124-3p, mmu-miR-134-5p, mmu-miR-20a-5p, mmu-miR-92a-3p, mmu-miR-106b-5p, mmu-miR-26a-5p, mmu-miR-203-3p, mmu-miR-9-5p, mmu-miR-34b-5p, mmu-miR-17-5p, mmu-miR-16-5p, mmu-miR-31-5p, mmu-miR-106a-5p, mmu-miR-324-3p, mmu-miR-93-5p, mmu-miR-222-3p
